# partial embryonic lethality before implantation

Organism: Mus musculus (genes given as human orthologs)
Source: Harmonizome dataset MPO Gene-Phenotype Associations
Set type: phenotype
Association: gene-phenotype associations from phenotyping studies of knockout mice
Measurement: association by various assays depending on phenotype

the appearance of lower than Mendelian ratios of organisms of a given genotype due to death of some, but not all of the organisms between fertilization and implantation (Mus: E0 to less than E4.5) (Mammalian Phenotype Ontology, MP_0011104)

Genes (20):
- LRP6 (LDL receptor related protein 6)
- UBA3 (ubiquitin like modifier activating enzyme 3)
- KIF22 (kinesin family member 22)
- PIKFYVE (phosphoinositide kinase, FYVE-type zinc finger containing)
- S100A8 (S100 calcium binding protein A8)
- GLUL (glutamate-ammonia ligase)
- TADA3 (transcriptional adaptor 3)
- KIF11 (kinesin family member 11)
- LIFR (LIF receptor subunit alpha)
- IMPDH2 (inosine monophosphate dehydrogenase 2)
- CHAF1A (chromatin assembly factor 1 subunit A)
- TPT1 (tumor protein, translationally-controlled 1)
- MCM10 (minichromosome maintenance 10 replication initiation factor)
- DDAH1 (dimethylarginine dimethylaminohydrolase 1)
- GNL3 (G protein nucleolar 3)
- CDC20 (cell division cycle 20)
- PAX6 (paired box 6)
- PIK3CB (phosphatidylinositol-4,5-bisphosphate 3-kinase catalytic subunit beta)
- ALPG (alkaline phosphatase, germ cell)
- MCL1 (MCL1 apoptosis regulator, BCL2 family member)

Link: http://www.informatics.jax.org/searches/Phat.cgi?id=MP:0011104
